positive regulation of protein neddylation
Saccharomyces cerevisiae S288C, Gene Ontology annotations

Any process that activates or increases the frequency, rate or extent of protein neddylation.

Identifier: GO:2000436
Synonyms: positive regulation of RUB1-protein conjugation
Parent terms: is a positive regulation of protein modification by small protein conjugation or removal; is a regulation of protein neddylation
Regulates: positively regulates protein neddylation
Aspect: biological process
Evidence codes: IBA biological aspect of ancestor

Genes annotated directly (1):
- DCN1 (NEDD8 ligase DCN1): involved in, IBA
